KCNMA1 (Homo sapiens): relations recorded in curated interaction databases

KCNMA1 interacts with ACTA2 (BioGRID) [PMID 15703204]; ACTG2 (BioGRID) [PMID 15703204]; ADGRG2 (HPRD) [PMID 15174051]; ADRA1B (HPRD) [PMID 15174051]; AGA (HPRD) [PMID 15174051]; AHSG (HPRD) [PMID 15174051]; ALB (IntAct/BioGRID/HPRD) [PMID 15174051]; AMPD3 (HPRD) [PMID 15174051]; AP1M1 (HPRD) [PMID 15174051]; AP4E1 (HPRD) [PMID 15174051]; APOA1 (HPRD) [PMID 15174051]; APOA2 (HPRD) [PMID 15174051]; APOA4 (HPRD) [PMID 15174051]; APOC1 (HPRD) [PMID 15174051]; APOC2 (HPRD) [PMID 15174051]; APOC3 (HPRD) [PMID 15174051]; APOE (HPRD) [PMID 15174051]; ATM (HPRD) [PMID 15174051]; BBC3 (HPRD) [PMID 15174051]; CABLES1 (HPRD) [PMID 15174051]; CACNA1H (BIND/HPRD) [PMID 14631046]; CAMTA1 (HPRD) [PMID 15174051]; CAV1 (BioGRID) [PMID 15703204]; CAV2 (BioGRID) [PMID 15703204]; CAV3 (BioGRID) [PMID 15703204].
KCNMA1 interacts with CDC45 (HPRD) [PMID 15174051]; CDCP1 (HPRD) [PMID 15174051]; CEP44 (HPRD) [PMID 15174051]; CFB (HPRD) [PMID 15174051]; CFD (HPRD) [PMID 15174051]; CFH (HPRD) [PMID 15174051]; CHKB (HPRD) [PMID 15174051]; CLCA2 (HPRD) [PMID 15174051]; CNOT1 (HPRD) [PMID 15174051]; CRB1 (HPRD) [PMID 15174051]; CRBN (BioGRID) [PMID 29370161]; CROT (HPRD) [PMID 15174051]; CST3 (HPRD) [PMID 15174051]; CTSL (HPRD) [PMID 15174051]; CUL1 (BioGRID) [PMID 29370161]; DCD (HPRD) [PMID 15174051]; DDB1 (BioGRID) [PMID 29370161]; DERL1 (HPRD) [PMID 15174051]; DGKG (HPRD) [PMID 15174051]; DICER1 (HPRD) [PMID 15174051]; DMD (HPRD) [PMID 15174051]; EED (BioGRID) [PMID 24457600]; F2 (HPRD) [PMID 15174051]; F7 (HPRD) [PMID 15174051]; FBXO7 (BioGRID) [PMID 29370161].
KCNMA1 interacts with FGA (HPRD) [PMID 15174051]; FN1 (HPRD) [PMID 15174051]; GABBR1 (HPRD) [PMID 15174051]; GARIN5B (HPRD) [PMID 15174051]; GCN1 (HPRD) [PMID 15174051]; GFAP (HPRD) [PMID 15174051]; GGT1 (HPRD) [PMID 15528406]; GJC2 (HPRD) [PMID 15174051]; GRAP2 (HPRD) [PMID 15174051]; GSN (HPRD) [PMID 15174051]; HMOX2 (BIND/HPRD) [PMID 15528406]; HNRNPL (BioGRID) [PMID 28611215]; HP (HPRD) [PMID 15174051]; HPX (HPRD) [PMID 15174051]; IGDCC4 (HPRD) [PMID 15174051]; IGHG1 (HPRD) [PMID 15174051]; IGKC (HPRD) [PMID 15174051]; ITGA2 (HPRD) [PMID 15174051]; ITGB5 (HPRD) [PMID 15174051]; ITIH1 (HPRD) [PMID 15174051]; JARID2 (HPRD) [PMID 15174051]; KCNMB1 (BioGRID/HPRD) [PMID 8006036, 23255603]; KCNMB2 (IntAct) [PMID 22710124]; KLK3 (HPRD) [PMID 15174051]; KRT1 (HPRD) [PMID 15174051].
KCNMA1 interacts with KRT10 (HPRD) [PMID 15174051]; KRT13 (HPRD) [PMID 15174051]; KRT14 (HPRD) [PMID 15174051]; KRT16 (HPRD) [PMID 15174051]; KRT5 (HPRD) [PMID 15174051]; KRT6A (HPRD) [PMID 15174051]; KRT6B (HPRD) [PMID 15174051]; KRT9 (HPRD) [PMID 15174051]; LAT (HPRD) [PMID 15174051]; LDB3 (HPRD) [PMID 15174051]; LRRC26 (IntAct/DIP) [PMID 20613726]; MAGI1 (BioGRID) [PMID 19403801]; MAP1A (HPRD) [PMID 15251455]; MIA2 (HPRD) [PMID 15174051]; MYL4 (HPRD) [PMID 15174051]; NCOA3 (HPRD) [PMID 15174051]; NLRC4 (HPRD) [PMID 15174051]; NPHS1 (HPRD) [PMID 15174051]; OBSL1 (HPRD) [PMID 15174051]; OR2T6 (HPRD) [PMID 15174051]; OR3A2 (HPRD) [PMID 15174051]; OR8D2 (HPRD) [PMID 15174051]; PALB2 (HPRD) [PMID 15174051]; PCDH1 (HPRD) [PMID 15174051]; PCED1B (HPRD) [PMID 15174051].
KCNMA1 interacts with PDE4B (HPRD) [PMID 15174051]; PDZRN4 (HPRD) [PMID 15174051]; PEG3 (HPRD) [PMID 15174051]; PF4V1 (HPRD) [PMID 15174051]; PLA2G4F (HPRD) [PMID 15174051]; PLAG1 (HPRD) [PMID 15174051]; POU6F2 (HPRD) [PMID 15174051]; PPBP (HPRD) [PMID 15174051]; PRC1 (BioGRID) [PMID 31586073]; PRG4 (HPRD) [PMID 15174051]; PRSS3 (HPRD) [PMID 15174051]; PTK2 (HPRD) [PMID 14584897]; PTPRA (IntAct/BioGRID) [PMID 27880917]; QTRT2 (HPRD) [PMID 15174051]; RANBP2 (HPRD) [PMID 15174051]; RANBP3 (HPRD) [PMID 15174051]; RESF1 (HPRD) [PMID 15174051]; RLF (HPRD) [PMID 15174051]; RYR2 (HPRD) [PMID 15174051]; SACS (HPRD) [PMID 15174051]; SCAF1 (HPRD) [PMID 15174051]; SCN5A (HPRD) [PMID 15174051]; SEC61B (HPRD) [PMID 15174051]; SEMA6C (HPRD) [PMID 15174051]; SERPING1 (HPRD) [PMID 15174051].
KCNMA1 interacts with SETX (HPRD) [PMID 15174051]; SGO2 (HPRD) [PMID 15174051]; SH3BP5 (HPRD) [PMID 15174051]; SKP1 (BioGRID) [PMID 29370161]; SLA2 (HPRD) [PMID 15174051]; SLC1A5 (HPRD) [PMID 15174051]; SLC25A13 (HPRD) [PMID 15174051]; SLC9A8 (HPRD) [PMID 15174051]; SORBS3 (HPRD) [PMID 15174051]; SPAST (HPRD) [PMID 15174051]; SPATA31A7 (HPRD) [PMID 15174051]; ST13 (HPRD) [PMID 15174051]; TBXA2R (IntAct/DIP/BioGRID) [PMID 20959415, 23255603]; THRAP3 (HPRD) [PMID 15174051]; TIAM1 (HPRD) [PMID 15174051]; TLN2 (HPRD) [PMID 15174051]; TMEM115 (HPRD) [PMID 15174051]; TRAPPC11 (HPRD) [PMID 15174051]; TSC22D1 (HPRD) [PMID 15174051]; TTN (HPRD) [PMID 15174051]; TTPAL (HPRD) [PMID 15174051]; TTR (HPRD) [PMID 15174051]; ZNF232 (HPRD) [PMID 15174051]; ZNF292 (HPRD) [PMID 15174051].
KCNMA1 is in a complex with ADRB2 (CORUM) [PMID 15141163]; AKAP5 (CORUM) [PMID 15141163]; LRRC26 (CORUM) [PMID 20613726].